Organism: Candida albicans SC5314
Source: Gene Ontology annotations
Aspect: molecular function
Evidence codes: IBA biological aspect of ancestor; ISO sequence orthology

Genes annotated directly (1):
- CAALFM_C601050WA: enables, ISO PMID:18413600; IBA

GO term: tyrosine-tRNA ligase activity
Catalysis of the reaction: L-tyrosine + ATP + tRNA(Tyr) = L-tyrosyl-tRNA(Tyr) + AMP + diphosphate + 2 H+.
Identifier: GO:0004831
Synonyms: tyrosyl-tRNA synthetase activity
Parent terms: is a aminoacyl-tRNA ligase activity
